# Neonatal hypothyroidism

Organism: Homo sapiens
Source: Enrichr library Rare Diseases GeneRIF Gene Lists
Set type: genes associated with a disease
Resource: https://www.ncbi.nlm.nih.gov/gene/about-generif

Genes (46):
- SLC26A4 (solute carrier family 26 member 4)
- NKX2-1 (NK2 homeobox 1)
- MED12 (mediator complex subunit 12)
- KAT6B (lysine acetyltransferase 6B)
- EN2 (engrailed homeobox 2)
- FOXP3 (forkhead box P3)
- SLC5A5 (solute carrier family 5 member 5)
- STAT3 (signal transducer and activator of transcription 3)
- PAX8 (paired box 8)
- CXCL12 (C-X-C motif chemokine ligand 12)
- DUOXA2 (dual oxidase maturation factor 2)
- TFRC (transferrin receptor)
- HNF1A (HNF1 homeobox A)
- GNAS (GNAS complex locus)
- FTH1 (ferritin heavy chain 1)
- NOS2 (nitric oxide synthase 2)
- TG (thyroglobulin)
- TSHR (thyroid stimulating hormone receptor)
- TNF (tumor necrosis factor)
- MC2R (melanocortin 2 receptor)
- FLT1 (fms related receptor tyrosine kinase 1)
- SNORD116-1 (small nucleolar RNA, C/D box 116-1)
- TPO (thyroid peroxidase)
- LRPAP1 (LDL receptor related protein associated protein 1)
- POU1F1 (POU class 1 homeobox 1)
- PGF (placental growth factor)
- DIO3 (iodothyronine deiodinase 3)
- LHX3 (LIM homeobox 3)
- CDCA8 (cell division cycle associated 8)
- WFS1 (wolframin ER transmembrane glycoprotein)
- UGT1A1 (UDP glucuronosyltransferase family 1 member A1)
- EIF2AK3 (eukaryotic translation initiation factor 2 alpha kinase 3)
- FOXE1 (forkhead box E1)
- DUOX2 (dual oxidase 2)
- CXCR4 (C-X-C motif chemokine receptor 4)
- DIO2 (iodothyronine deiodinase 2)
- TSHB (thyroid stimulating hormone subunit beta)
- GJA1 (gap junction protein alpha 1)
- CGA (glycoprotein hormones, alpha polypeptide)
- HHEX (hematopoietically expressed homeobox)
- NKX2-5 (NK2 homeobox 5)
- GLIS3 (GLIS family zinc finger 3)
- ATP2A1 (ATPase sarcoplasmic/endoplasmic reticulum Ca2+ transporting 1)
- IGSF1 (immunoglobulin superfamily member 1)
- DUOX1 (dual oxidase 1)
- IYD (iodotyrosine deiodinase)
